Pharyngitis
Homo sapiens, DisGeNET, all sources

UMLS: C0031350
Class: Disease or Syndrome

Score 0.1 to 0.3 (8):
ELANE GAST GALNS GFI1 SRP54 CXCR4 TCIRG1 PAGR1

Score below 0.1, mostly text-mined (22):
- MYOM2 (myomesin 2)
- FN1 (fibronectin 1)
- WDHD1 (WD repeat and HMG-box DNA binding protein 1)
- ERGIC1 (endoplasmic reticulum-golgi intermediate compartment 1)
- CD6 (CD6 molecule)
- CYP2C19 (cytochrome P450 family 2 subfamily C member 19)
- GCLC (glutamate-cysteine ligase catalytic subunit)
- HLA-C (major histocompatibility complex, class I, C)
- IL6 (interleukin 6)
- MEFV (MEFV innate immunity regulator, pyrin)
- OTC (ornithine transcarbamylase)
- POLA1 (DNA polymerase alpha 1, catalytic subunit)
- RHD (Rh blood group D antigen)
- SAG (S-antigen visual arrestin)
- TNF (tumor necrosis factor)
- UGCG (UDP-glucose ceramide glucosyltransferase)
- SLC9A6 (solute carrier family 9 member A6)
- SUMF2 (sulfatase modifying factor 2)
- TLR9 (toll like receptor 9)
- GGCT (gamma-glutamylcyclotransferase)
- NLRP12 (NLR family pyrin domain containing 12)
- BATF2 (basic leucine zipper ATF-like transcription factor 2)
